negative regulation of neuron apoptotic process (GO:0043524)
Drosophila melanogaster, FlyEnrichr library GO Biological Process GeneRIF Predicted zscore

Set type: genes predicted for the term from their co-expression with genes already linked to it

Genes (25):
Art1 Atg16 atms Ccdc56 CSN6 DCTN2-p50 Ddx1 eIF3e ema gammaTub23C grau HDAC3 JMJD6 mei-S332 Mlf Nup44A pch2 pont rept rho-7 Sce sub tant Uba2 Uba3
